lncRNA-IFI6
Homo sapiens, LncTarD

Negatively regulated targets (1):
- IFI6 (interferon alpha inducible protein 6): Hepatitis C, histone modification, cell proliferation(+);immune response(-); PMID 30199576
